PITX3 (paired like homeodomain 3)
Homo sapiens, ChEA3 tissue library, pancreas

Content: genes co-expressed with the factor in samples of this tissue

Co-expressed genes (300):
AKT2, HMX3, ESX1, DDX43, RP1-302G2.5, SUPT5H, MED29, TIMM50, HMX2, BARX1, HOXC10, FAM43B, KCNQ5, PRR35, H3P4, LRFN1, EID2, MICB, CEND1, FOXO1B, OOEP, DLL3, TRIM6, KIF25, RP11-126O22.1,
TBX1, PAF1, RBM24, POM121L2, DLX2, RP11-561N12.5, FBXO17, SPMAP2, RUMY2, HS3ST6, SLC35F2, CCNP, PRAME, UBASH3B, POLR1E, FBL, KHSRPP1, RP11-145E5.5, CA8, HAPLN3, ZNHIT6, DDIAS, RP11-126O22.10, VAX1, RP11-126O22.11,
SAMD4B, RGS20, ARHGAP29, C1QTNF12, EPB41L2, GNA12, NETO2, FKBP1A, HOXC11, HOXC13, CIMAP1D, RP11-126O22.8, ZBTB5, MFGE8, FSCN1, SLC4A7, TPX2, CARD18, GRHPR, SLC10A4, MELK, TEX15, RUMY4, NF2, CD70,
HOXC12, HTR1B, ANLN, TNNT1, RPS16, PSMC4, RP1-85D24.1, PPP1R14A, CBL, MAP3K10, GBX2, ARHGAP11A, BASP1, FBXO27, MREG, TMEM278, RP11-126O22.2, RP11-146E13.5, CCP110, RP11-126O22.9, CBX3, NRIP3, CRIM1, PDGFB, GNG13,
NFKBIB, BFAR, MYPN, CTPS1, CD109, CENPI, B4GALNT1, ZNF878, KIF23, PABIR2, CACNG7, CIP2A, ARHGAP19, DLX3, CEP55, RACGAP1, BUB1B, CRYAA, ARSI, CEP20, ZIC2, CYB5R2, EIF5A2, ALYREF, ACP7,
MTFR1, MGARP, PLEKHG2, HHIPL2, UBE2S, U2AF2, IPO7, GRK1, ATP8B3, ALKAL1, MYBL1, CTB-14A14.2, RUMY1, CCT6A, AC013461.1, EMD, NIPA1, ELOVL2, CYP4F22, RP11-381E24.4, SPAG5, ERCC6L, ECT2, OR2AG2, SBK3,
KLHL5, LLNLR-304A6.2, SGO2, RP11-55J15.2, DRAP1, CDC7, OSTM1, KLHL4, CDCA5, KPNB1, HLTF, STAC, NXN, RPSAP65, RPS6P8, GALNT7, SPDL1, ZIC5, AKAP12, CYP26C1, RP11-66N11.6, HNRNPF, DPY19L2P5, CRIPTOP7, HOXB7,
CABYR, PERP, CGAS, EIF4G2, RP11-126O22.7, NUP98, VBP1, SATB2, SPMIP11, EIF3K, C12orf56, POFUT1, INHBB, PGAM1, DEPDC1, RFLNB, KNL1, AC010970.2, TP53TG3B, RP11-126O22.6, BUB1, NKX2-8, BIRC5, RBFA, KRR1,
MRGBP, CEP85, KREMEN2, OR1F1, TBC1D8, PEDS1, KIF4A, PAX2, NEU4, BNIP3P11, RRM2, MERTK, MRPS12, PRC1, PTPN14, CLTA, RAP2CP1, SMIM45, NSUN2, HOXC6, RP11-501C14.7, ARL6IP1, RP11-88I21.1, DYRK1B, UBE2M,
CHORDC1, OR1F2P, CDCA4, CENPH, RRS1, RP11-250H24.2, ZNF780B, RP11-126O22.5, RP11-71B7.1, TMEM26, RAD54B, HERC4, INPP5A, GAS2L3, ETV5, AVPR2, NEMP1, CHD5, RP11-243J16.8, LYPLA1, NCEH1, RP11-126O22.3, FOXK2, SPRED2, FAM43A,
CHEK1, LRRC8C, GSC2, HSF2BP, NAP1L4, RP11-126O22.4, CSH2, CCNYL1, EFHD1, NID1, TOPBP1, EIF4G1, AFAP1, HJURP, PHF13, HAS3, GINS1, ADORA2B, RRN3, RP11-38J22.2, MCOLN2, NRG2, TYMS, CARS1, EML4,
TCAM1P, RP11-686D22.3, DPY19L2P1, FZD9, PLK4, CDK1, ITPRIPL1, SLC29A1, NCAPD3, UBA2, RNF182, QKI, YBX2, GFY, RNF216, TRIM59, NACC2, SMIM10, EIF3EP1, CDC25A, ERVV-2, FIGNL1, AIRIM, ABCC1, TMPO
